# Large earlobe

Organism: Homo sapiens
Source: Human Phenotype Ontology gene annotations

Increased volume of the earlobe, that is, abnormally prominent ear lobules.

Genes with this phenotype in their diseases (47):
- VPS53 (VPS53 subunit of GARP complex): pontocerebellar hypoplasia type 2E (OMIM:615851, 2/2)
- FGD1 (FYVE, RhoGEF and PH domain containing 1): Aarskog-Scott syndrome, X-linked (OMIM:305400)
- SLC26A2 (solute carrier family 26 member 2): Diastrophic dysplasia (ORPHA:628, very frequent)
- SETBP1 (SET binding protein 1): Schinzel-Giedion syndrome (ORPHA:798, very rare)
- ELN (elastin): Williams-Beuren syndrome (OMIM:194050, frequent)
- ZFX (zinc finger protein X-linked): intellectual developmental disorder, X-linked, syndromic 37 (OMIM:301118, 2/18)
- MLXIPL (MLX interacting protein like): Williams-Beuren syndrome (OMIM:194050, frequent)
- DOCK7 (dedicator of cytokinesis 7): Early-onset epileptic encephalopathy-cortical blindness-intellectual disability-facial dysmorphism syndrome (ORPHA:411986, occasional)
- PHF6 (PHD finger protein 6): Borjeson-Forssman-Lehmann syndrome (ORPHA:127, very frequent)
- PIK3CA (phosphatidylinositol-4,5-bisphosphate 3-kinase catalytic subunit alpha): megalencephaly-capillary malformation-polymicrogyria syndrome (OMIM:602501)
- BICRA (BRD4 interacting chromatin remodeling complex associated protein): Coffin-Siris syndrome 12 (OMIM:619325, 1/12)
- WSB2 (WD repeat and SOCS box containing 2): Luo-Agrawal neurodevelopmental syndrome (OMIM:621552, 1/1)
- WARS1 (tryptophanyl-tRNA synthetase 1): neurodevelopmental disorder with microcephaly and speech delay, with or without brain abnormalities (OMIM:620317, 2/3)
- ZEB2 (zinc finger E-box binding homeobox 2): Mowat-Wilson syndrome (OMIM:235730)
- WDR4 (WDR4 tRNA N7-guanosine methyltransferase non-catalytic subunit): microcephaly, growth deficiency, seizures, and brain malformations (OMIM:618346, 1/2)
- PGAP3 (post-GPI attachment to proteins phospholipase 3): hyperphosphatasia with impaired intellectual development syndrome 4 (OMIM:615716, 4/5)
- MAP2K2 (mitogen-activated protein kinase kinase 2): cardiofaciocutaneous syndrome 1 (OMIM:115150, 12/17)
- KDM6A (lysine demethylase 6A): Kabuki syndrome 1 (OMIM:147920, 14/14)
- CNTNAP2 (contactin associated protein 2): cortical dysplasia-focal epilepsy syndrome (OMIM:610042, 1/42)
- TMEM94 (transmembrane protein 94): intellectual developmental disorder with cardiac defects and dysmorphic facies (OMIM:618316, 10/10)
- NOTCH2 (notch receptor 2): acroosteolysis dominant type (OMIM:102500)
- OTUD5 (OTU deubiquitinase 5): multiple congenital anomalies-neurodevelopmental syndrome, X-linked (OMIM:301056, 1/7)
- KMT2D (lysine methyltransferase 2D): Kabuki syndrome 1 (OMIM:147920, 14/14)
- NAV3 (neuron navigator 3): neurodevelopmental disorder with poor or absent speech, dysmorphic facies, and behavioral abnormalities (OMIM:621182, 1/10)
- SPEN (spen family transcriptional repressor): Radio-Tartaglia syndrome (OMIM:619312, 3/32)
- SMOC1 (SPARC related modular calcium binding 1): Microphthalmia with limb anomalies (ORPHA:1106, frequent)
- EFTUD2 (elongation factor Tu GTP binding domain containing 2): Mandibulofacial dysostosis-microcephaly syndrome (ORPHA:79113, frequent)
- JKAMP (JNK1/MAPK8 associated membrane protein): neurodevelopmental disorder with seizures and impaired intellectual and language development (OMIM:621533, 1/1)
- DPYD (dihydropyrimidine dehydrogenase): Dihydropyrimidine dehydrogenase deficiency (ORPHA:1675, occasional)
- BRAF (B-Raf proto-oncogene, serine/threonine kinase): cardiofaciocutaneous syndrome 1 (OMIM:115150, 12/17); Noonan syndrome 7 (OMIM:613706, 2/5)
- PGM2L1 (phosphoglucomutase 2 like 1): neurodevelopmental disorder with hypotonia, dysmorphic facies, and skin abnormalities (OMIM:620191, 3/4)
- KRAS (KRas proto-oncogene, GTPase): cardiofaciocutaneous syndrome 1 (OMIM:115150, 12/17)
- PIGY (phosphatidylinositol glycan anchor biosynthesis class Y): hyperphosphatasia with impaired intellectual development syndrome 6 (OMIM:616809, 1/2)
- MAP2K1 (mitogen-activated protein kinase kinase 1): cardiofaciocutaneous syndrome 1 (OMIM:115150, 12/17)
- PGBD5 (piggyBac transposable element derived 5): neurodevelopmental disorder with seizures, hypotonia, and variable spasticity (OMIM:621482, 8/10)
- PLXNA1 (plexin A1): Dworschak-Punetha neurodevelopmental syndrome (OMIM:619955, 1/7)
- HRAS (HRas proto-oncogene, GTPase): Costello syndrome (ORPHA:3071, occasional)
- TRIP12 (thyroid hormone receptor interactor 12): Clark-Baraitser syndrome (OMIM:617752, 6/16)
- PHIP (PHIP subunit of CUL4-Ring ligase complex): PHIP-related behavioral problems-intellectual disability-obesity-dysmorphic features syndrome (OMIM:617991, 2/3)
- DHCR24 (24-dehydrocholesterol reductase): Desmosterolosis (ORPHA:35107, frequent)
- UGDH (UDP-glucose 6-dehydrogenase): developmental and epileptic encephalopathy, 84 (OMIM:618792, 1/30)
- EIF2S3 (eukaryotic translation initiation factor 2 subunit gamma): MEHMO syndrome (ORPHA:85282, very frequent)
- GJA1 (gap junction protein alpha 1): oculodentodigital dysplasia, autosomal recessive (OMIM:257850)
- BORCS8 (BLOC-1 related complex subunit 8): neurodegeneration, infantile-onset, with optic atrophy and brain abnormalities (OMIM:620987, 1/4)
- TPRKB (TP53RK binding protein): Galloway-Mowat syndrome 5 (OMIM:617731, 1/1)
- UFC1 (ubiquitin-fold modifier conjugating enzyme 1): neurodevelopmental disorder with spasticity and poor growth (OMIM:618076, 1/8)
- CDH11 (cadherin 11): Branchioskeletogenital syndrome (ORPHA:1299, very frequent)

Identifier: HP:0009748
Synonyms: Fleshy earlobe; Fleshy earlobes; Prominent ear lobes; Prominent ear lobules
Parent terms: is a Abnormal earlobe morphology
